Organism: Homo sapiens
Source: ChEA3 tissue library, endocrine glands
Content: genes co-expressed with the factor in samples of this tissue

Co-expressed genes (300):
ZNF836, SLC6A5, MBL2, CPN2, FGF9, HOXA6, SOAT1, SUPT3H, MOB4, CIMIP2B, GATB, ZNF620, NR5A1, IDI1, SV2B, PEG3, GOLGA2P9, AC009961.2, HSPE1-MOB4, PAPSS2, CASP9, SH2D7, RDX, FABP1, CYB5B,
PEG10, RP11-146N23.1, NNAT, AL161905.1, CDK8, PHF5A, FDX1, PRELID1P1, LDLR, TOR2A, RPL26P30, OLFML1, LA16C-60G3.7, RP11-507E23.1, MYZAP, PTPRH, MOCOS, BRI3BPP1, AGTR2, RPL34P18, CCL15-CCL14, BCO2, CYYR1, FATE1, CHSY1,
RPL37P6, CYP11A1, RPL5P1, MTND2P29, RPL13AP5, ZFHX4, SNX21, CD83, IGF2, ST13P5, MGARP, RPL7AP66, ACTG1P12, MGME1, EEF1A1P36, RP11-371E8.4, RPS2P32, RP11-330L19.1, ADGRL3, BRINP2, RNLS, RP11-863K10.4, DHCR24, LRRN3, TRIM24,
HMGCR, RP11-420K14.6, MTND4P12, RPL7P1, FRG1BP, ELOVL6, EEF1A1P15, EIF4A2P4, MASP1, OSGIN1, TGFBR3, MTND2P21, STN1, GTF3C5, RP11-685B14.1, MMAB, RP11-404G16.2, GAPDHP75, RP11-439L8.2, HSPD1, RP11-597A11.3, AKR1B1P1, RP3-423B22.5, MED15P7, ST13P13,
RP11-210H10__A.1, RP11-296A18.5, BPIFA1, AC018865.5, AC073869.2, MED15P1, CHCHD2P5, RP11-569G9.7, OR4A46P, SIMC1, RP1-172I22.1, GS1-388B5.1, COX6B1P4, SULT2A1, ARRDC5, CYP51A1, TUBB8P8, PRAMEF19, IDH1, GOLGA6L4, MTATP8P2, XYLT1, LRRC37A9P, RPL23AP81, RPUSD3,
FRG1CP, AC083873.4, NANOGNB, RP11-494K3.2, RPL29P3, FOXO4, AARD, SPRR2B, HMGN1P38, RP13-444K19.1, CTC-428G20.1, NRK, GNRHR, SLC16A9, RAX2, PPP2R1A, GOLGA8G, MVK, CALN1, HSPA8P5, GRPEL1, CTD-2620I22.2, POTEJ, NUTM2G, PLAAT5,
RP11-12A2.1, RGS13, AC004987.9, MAP3K15, PLK5, COX7A2P1, CCDC69, FBXO10, RP11-114G11.3, CTB-47B8.1, SYBU, PDK1, RP11-136I13.1, C11orf65, ST13P19, BORCS7-ASMT, IPPK, KCNA4, GRAMD1B, RP11-229P13.27, TMEM140, RP1-181J22.1, MRAP, C9orf152, RP11-831H9.11,
RP11-79P5.10, SATL1, ASTN1, GSTA4, HOXA3, RP11-204C16.4, MSMO1, EPB41L1, RP11-20O24.1, HMGCL, BLACE, METTL17, CILK1, PAK5, CTD-2643K12.1, PRDM6, FAM222A, SFXN4, RP11-447H19.3, RCCD1, RP11-76E16.2, B4GALT5, RP11-30B1.1, FBN2, PCED1B,
NPAP1P3, AIFM3, NCOR1P1, RPL26P19, SERPINA5, CYP21A2, PIERCE2, TSPAN12, LSMEM2, ERV3-1, ISY1, RP11-467L13.5, BBS2, NPTX2, PIGU, SCAP, RP11-16F15.2, UMAD1, SRSF12, SIRT3, RPS7P14, RP4-778K6.1, GOLGA8S, EPS15P1, AS3MT,
ECI2, PRDX1P1, FDFT1, AL135787.1, HMGCS1, SLC23A2, CTD-2666L21.2, RAB39B, SNX5P1, CYP21A1P, EEF1B2P1, YWHAZP2, RP11-144C15.2, AC005176.2, SAXO5, RPS2P7, CDIP1, RPS4XP7, PARP16, ACOT1, GSTA1, FYRD1, JAKMIP2, RP11-266L9.6, MC2R,
ITGA8, NCLN, PTP4A1, ZNF275, COL2A1, COX20P1, RNF150, TUBBP9, TCAF1, RFTN2, RPSAP14, SDS, CPEB4, MRPL1, SQLE, HSPA9, ALAS1, OSCP1, ATP6V0D2, RP1-274L7.4, CYP17A1, TM7SF2, NACAD, VIL1, SARS2,
DDC, POTEH, DHCR7, PLEKHB2, TMEM97, RPS4XP5, PEX39, CRADD, MRPS7, SLC35D1, HSPE1P20, NPM1P37, IL12RB1, GABRA1, TSHZ2, FGG, DENND10, ARHGAP28, MRPL37, FN3K, GAST, TMEM86A, NPR3, ZSWIM1, CHCHD2

Transcription factor: HOXA5 (homeobox A5)
